Organism: Mus musculus
Source: miEAA, GO Annotations indirect mature

microRNAs (5):
- mmu-miR-3968
- mmu-miR-1197-3p
- mmu-miR-501-5p
- mmu-miR-139-5p
- mmu-miR-667-3p

microRNA set: nodal binding (GO:0038100)
